Relations of Homo sapiens SRSF9 in MSigDB transcription factor motif sets, through Pathway Commons

SRSF9 has its expression controlled by ELK1; GABPA; GABPB2; NRF1.